Organism: Rattus norvegicus
Source: Rat Genome Database disease ontology annotations
Evidence codes: ISO sequence orthology

Genes annotated directly (1):
- Kcnn2 (potassium calcium-activated channel subfamily N member 2): ISO from OMIM; ISO from ClinVar PMID:25741868

Disease: myoclonic dystonia 34
A dystonia characterized by childhood-onset dystonia primarily involving the hands and neck, with a fast tremor with superimposed myoclonus that has material basis in heterozygous mutation in the KCNN2 gene on chromosome 5q22.
Identifier: DOID:0060957
Synonyms: DYT34
Parent terms: is a autosomal dominant disease; is a myoclonic dystonia
